enteric nervous system development
Bos taurus, Gene Ontology annotations

The process whose specific outcome is the progression of the enteric nervous system over time, from its formation to the mature structure. The enteric nervous system is composed of two ganglionated neural plexuses in the gut wall which form one of the three major divisions of the autonomic nervous system. The enteric nervous system innervates the gastrointestinal tract, the pancreas, and the gallbladder. It contains sensory neurons, interneurons, and motor neurons. Thus the circuitry can autonomously sense the tension and the chemical environment in the gut and regulate blood vessel tone, motility, secretions, and fluid transport. The system is itself governed by the central nervous system and receives both parasympathetic and sympathetic innervation.

Identifier: GO:0048484
Parent terms: is a system development; is a animal gross anatomical part developmental process; part of autonomic nervous system development
Aspect: biological process
Evidence codes: IBA biological aspect of ancestor; IEA electronic annotation; ISS sequence or structural similarity

Genes annotated directly (4):
- PHACTR4 (phosphatase and actin regulator 4): involved in, ISS
- PHOX2B (paired like homeobox 2B): involved in, IBA; IEA
- SOX10 (SRY-box transcription factor 10): involved in, IBA
- SOX8 (SRY-box transcription factor 8): involved in, IBA; IEA

Genes annotated directly: involved in, IEA (5):
EDNRA, EDNRB, FN1, KIF26A, SLC6A4
